CTD Gene-Chemical Interactions
Organism: Homo sapiens
Source: Harmonizome
Chemical-gene interactions curated from literature

KCNH2 (Prenylamine)
CYP3A4 (aflatoxin Q1; A member of the class of aflatoxins that is aflatoxin B1 in which the hydrogen at the pro-3S position is replaced by a hydroxy group. (Chemical Entities of Biological Interest Ontology, CHEBI_78582))
AR (Allylestrenol)
CASP3, CASP8, TF, TFRC (Gallium; A metallic element predicted as eka-aluminium by Mendeleev in 1870 and discovered by Paul-Emile Lecoq de Boisbaudran in 1875. Named in honour of France (Latin Gallia) and perhaps also from the Latin gallus cock, a translation of Lecoq. (Chemical Entities of Biological Interest Ontology, CHEBI_49631))
CYP2E1, GGT1, GSTT1, MGMT, ODC1 (Ethylene Dibromide)
ABCB11 (tolvaptan)
IL1B (OMDM-2 cpd)
CAT, SIRT1 (Singlet Oxygen)
CCNA2, CCNE1, CDK2, CDK4, CDKN1A, TP53 (17alpha-ethynylestr-5(10)-ene-3alpha,17beta-diol)
MAOB (5-nitroindazole)
HIF1A, MGMT (1-(2-chloroethyl)-1-nitrosourea)
ABCB11, KL (estradiol-3-glucuronide)
AXIN2, MYC, PYGO2, TCF7L2 (N,N-dimethylaniline; A tertiary amine that is aniline in which the amino hydrogens are replaced by two methyl groups. (Chemical Entities of Biological Interest Ontology, CHEBI_16269))
CASP3, CYCS, SOD2 (10-(6'-ubiquinonyl)decyltriphenylphosphonium bromide)
HRH2 (roxatidine acetate)
CRP (nomegestrol)
FGF2 (E 5842)
APOE, ICAM1, IL1B, IL6, SELP, TNF (imisopasem manganese)
ACHE (K075 compound)
ITGB3, MAPK1, MAPK3, P2RY1, TIMP1 (Nucleotides)
ABCB1, ABCC1, MVP (tripeptide tyroservatide)
AHR, IL1B, IL6 (SGA 360)
CYP2E1 (Dimethadione)
BAX, BCL2, NFKBIA, RELA (gum mastic)
NTRK1 (MCC-257)
SLC22A3 (BU 224)
BID, CASP2, ENOX2, XIAP (phenoxodiol)
DRD2, DRD3 (pramipexole; A member of the class of benzothiazoles that is 4,5,6,7-tetrahydro-1,3-benzothiazole in which the hydrogens at the 2 and 6-pro-S-positions are substituted by amino and propylamino groups, respectively. (Chemical Entities of Biological Interest Ontology, CHEBI_8356))
CASP3, CASP9 (nickel ferrite)
NR1I2, NR1I3 (Bromthymol Blue)
